LRRTM4 (Homo sapiens): relations recorded in curated interaction databases

LRRTM4 interacts with AFF4 (BioGRID) [PMID 33961781]; AP3B1 (BioGRID) [PMID 33961781]; BLK (BioGRID) [PMID 33961781]; CCNL2 (BioGRID) [PMID 33961781]; CDK11B (BioGRID) [PMID 33961781]; CENPB (BioGRID) [PMID 33961781]; CHRAC1 (BioGRID) [PMID 33961781]; CNPY3 (BioGRID) [PMID 33961781]; CNPY4 (BioGRID) [PMID 33961781]; CXXC1 (BioGRID) [PMID 33961781]; DDX39A (BioGRID) [PMID 32393512]; EGFR (BioGRID) [PMID 28065597]; GPC1 (BioGRID) [PMID 33961781]; GPC3 (BioGRID) [PMID 33961781]; GPC4 (BioGRID) [PMID 33961781]; HNRNPH1 (BioGRID) [PMID 26760575]; LAMA5 (BioGRID) [PMID 33961781]; LRRTM3 (BioGRID) [PMID 33961781]; NID2 (BioGRID) [PMID 33961781]; NRP1 (BioGRID) [PMID 33961781]; NRXN3 (BioGRID) [PMID 33961781]; PILRA (IntAct/BioGRID) [PMID 26186194, 28514442, 33961781]; PPP4R3A (BioGRID) [PMID 33961781]; PTPRS (BioGRID) [PMID 25624497]; SETD2 (BioGRID) [PMID 33961781].
LRRTM4 interacts with SGPL1 (BioGRID) [PMID 33961781]; TGFBR3 (BioGRID) [PMID 33961781]; USP34 (BioGRID) [PMID 33961781]; ZNF426 (BioGRID) [PMID 33961781].